Transcription factor: VEZF1 (vascular endothelial zinc finger 1)
Species: Homo sapiens
Database: ChEA3 tissue library, colon
Content: genes co-expressed with the factor in samples of this tissue

Co-expressed genes (300):
BBX TEAD1 RBPJ RBFOX2 SMAD5 ARPP19 SPIN1 SOCS5 RNMT PTPN11 CAMSAP2 C5orf24 SCRN1 FBXO30 ZBTB26 CEP120 GNPDA2 DCTN4 CLIP4 ZKSCAN8 DHX40 CFAP97 SETD7 RC3H2 ZMYM4
ZSCAN26 MSANTD4 POLR2M BTF3L4 KLHL23 MOB1B PIP4K2B TGFBR1 TRIM23 ZNF146 CLIC4 PIK3CA CNOT6 PRKAR1A EFR3A RPRD1A UBE2G1 JMY SENP1 PREPL MTPN FHOD3 SMARCA1 MBTPS2 PSIP1
RYK C22orf23 PGBD1 ANO6 SMC3 AKAP11 SLC35B4 ICE1 ZNF280C PSAT1 QSER1 STX2 FOXJ2 RB1CC1 LSM14A SMARCA5 PRNP SIX4 GTF3C4 RFX7 PBX3 CSNK2A1 RNF182 CUL4B FOXJ3
HUWE1 WAC IL17RD RP11-187C18.3 BTRC UBQLN1 RMP64 CPNE3 NEMP1 SRPK2 NEDD1 FAM168B FYTTD1 UBFD1 SEPTIN7 JADE3 ERICH2 RP11-611L7.2 BICD2 USP32 XPOT ETV5 NOTCH2 FXR1 RASSF8
NUP160 WASF1 FAM171B AC069282.6 MTNAP1 TJP1 MECP2 PRKD3 CORO1C CBLL1 TNKS ZDBF2 LONRF1 RIMOC1 IPO7 BRAF UBXN7 IPO5 PABPC1 RCBTB1 SEPTIN10 EXOC5 NUP153 FBXW11 UBE2H
NCS1 TMEM123 CLGN TMTC2 ATMIN WDCP FAM13B CWC27 AIDA ZMYM1 MLLT10 CBL RAD21 KPNA3 CCSER2 KPNA1 SPIRE1 NCKAP1 KIF2A AADAT LRRC58 NUCKS1 ATL2 CFL2 AC021106.1
CAPRIN1 CBX5 TRIM37 UHMK1 HEATR6 PCGF6 TAF3 CACHD1 CKAP5 UBA2 XRN2 TTC3P1 MTHFD2 ENAH TRIM44 AC013461.1 FMNL2 AASDHPPT LANCL1 GNAI1 KIAA1143 PHF10 ST13 FZD6 MOSPD1
OTUD4 TMEM245 SAMTOR SAXO6 ZBTB6 EIF3E CSNK2A2 ADNP CRY1 CTD-2010I16.1 ZNF770 ENOX2 NKIRAS1 BTC TULP3 ZNF106 RANP4 KLHL42 SOCS7 GPR161 ZMYND11 RFXAP WWC2 ZBTB39 GSK3B
USP47 TNPO1 EID1 DCAF1 RANBP9 CEP170 TES BRD3 HMGXB4 ANKIB1 PUM2 ANKRD40 SRP72 UBE3A PAFAH1B1 CCNI ZBTB21 XRCC5 NACC2 MIB1 INTS2 SMARCC1 BBS10 ARMC1 YWHAG
ATP6V1E2 RAD23B KPNB1 CUL5 RAB11FIP2 ZNF354A MALT1 TOP2B RDX TYW3 FAM3C TRIM33 MBNL1 CLASP1 ULBP1 CELF1 BAZ1B FHIP2A TXNRD3 NRDC SLC41A1 RBAK PIP5K1A FEM1B KPNA4
RRAGB DARS1 SMURF2 NONO HIPK3 SLC39A6 NFYB MAP4K3 CCNJ CSDE1 GABPA WNK1 YAP1 TXLNG MATR3 CAP2 CHM SLC22A15 INPP5F ATP2B4 PPP1R12A ASNS PJVK PCDHAC2 ASB1
BRAP TRPC1 NPTXR TAF9B SPX ZFAND1 IKZF5 KIAA0753 UBE4B TASOR2 KCTD3 PHF13 POPDC3 RPS6KC1 AGBL5 GID4 RINT1 VCL LRRC39 TOMM20 CBX1 EXTL2 KBTBD7 VAMP7 AP2B1
